pituitary-dependent cushing's disease
Homo sapiens, Harmonizome dataset DISEASES Text-mining Gene-Disease Association Evidence Scores

Set type: disease
Association: gene-disease associations from automated text-mining of biomedical literature
Measurement: association by text-mining

Genes (16):
POMC CRH PRL TRH SST MC3R OXT CD59 GHRH INS SERPINA6 GNRH1 HSD11B1 HSD3B1 GHR PIDD1
